# pharyngeal-intestinal valve cell

Organism: Caenorhabditis elegans
Source: WormBase anatomy annotations

cell that makes up the pharyngeal-intestinal valve.

Genes expressed here (4):
- smoc-1 (Thyroglobulin type-1 domain-containing protein): WBPaper00055882
- efn-4 (Ephrin-4): partial, WBPaper00049404
- irk-2 (Inward rectifier potassium channel irk-1): WBPaper00040701
- pha-4 (Defective pharyngeal development protein 4): WBPaper00003134

Genes expressed here: enriched, WBPaper00050990 (153):
abu-10, acp-7, ajm-1, arrd-14, B0379.7, bbs-5, best-18, C01G10.17, C04C3.9, C11D2.3, C15H9.11, C18H7.1, C24F3.2, C25E10.11, C34B7.1, C35D10.8, C45G7.13, cdk-14, ceh-30, ceh-45, clc-21, clec-233, clk-2, col-50, ctf-8,
dnj-3, dyf-2, ecps-2, F08D12.12, F10D7.4, F13B6.3, F14B6.2, F14H3.15, F15E6.10, F26A1.3, F27E5.3, F29F11.20, F36A2.14, F40F8.3, F41E6.7, F42A9.11, F44G4.3, F53E4.2, F55B12.10, fipr-5, fmil-1, frm-8, gcy-19, gid-7, glb-12,
H12D21.2, hda-2, hic-1, hmg-6, hpo-38, hrg-10, hsp-16.21, idpc-5, ifa-4, K01D12.15, K02E11.5, K02E11.9, lgc-31, M04C7.3, magu-2, mct-5, mfsd-10, mjl-1, moc-1, mpst-4, msp-49, nhr-124, nhr-182, nlp-91, nmtn-1,
nspb-12, nspd-4, nspe-2, nspe-6, nssp-88, nuaf-5, odr-10, pgp-14, ppfr-4, pqn-71, prp-4, R05D3.3, R08A2.1, rbm-28, scl-5, set-31, snn-1, spd-1, spex-3, spg-20, srab-12, sri-14, srlf-3, srx-41, sst-20,
stg-2, syx-4, T07D10.1, T23F11.2, tkr-1, tmem-138, tre-4, ttc-5, txt-8, unc-7, vab-23, valv-1, W01D2.6, W02F12.2, W05F2.7, W09C5.12, W09D6.1, wac-1.1, Y110A2AL.9, Y18D10A.23, Y18H1A.9, Y39H10A.1, Y43F4A.4, Y43F8C.9, Y45F10B.3,
Y45G5AM.4, Y47H9C.8, Y48G8AR.2, Y4C6B.1, Y50C1A.2, Y51H4A.8, Y52E8A.2, Y53F4B.20, Y55F3BR.2, Y56A3A.33, Y69H2.7, Y71A12B.10, Y71F9AR.4, Y71H2AM.3, Y73B3A.7, Y73F8A.13, Y75B8A.13, Y76B12C.6, Y87G2A.19, ZC239.4, ZC412.9, ZK105.13, ZK353.10, ZK380.5, ZK470.6,
ZK512.8, ZK616.1, ZK757.1

Further genes annotated to more specific terms (3):
pax-1, pnc-1, unc-130

Identifier: WBbt:0007848
Parent terms: is a epithelial cell; part of pharyngeal-intestinal valve
Child terms with annotated genes: vpi3V (1); vpi3D (2); vpi2V (1); vpi2DR (1); vpi2DL (1); vpi1 (2)
